carboxylic acid biosynthetic process
Xenopus laevis, Gene Ontology annotations

The chemical reactions and pathways resulting in the formation of carboxylic acids, any organic acid containing one or more carboxyl (-COOH) groups.

Identifier: GO:0046394
Synonyms: carboxylic acid anabolism; carboxylic acid biosynthesis; carboxylic acid formation; carboxylic acid synthesis
Parent terms: is a carboxylic acid metabolic process; is a small molecule biosynthetic process
Child terms with annotated genes: sulfur amino acid biosynthetic process (3); UDP-glucuronate biosynthetic process (3); uroporphyrinogen III biosynthetic process (2); serine family amino acid biosynthetic process (9); L-ascorbic acid biosynthetic process (1); carnosine biosynthetic process (1); dicarboxylic acid biosynthetic process (3); icosanoid biosynthetic process (5); monocarboxylic acid biosynthetic process (53); proteinogenic amino acid biosynthetic process (18); non-proteinogenic amino acid biosynthetic process (1)
Aspect: biological process
Evidence codes: IEA electronic annotation

Genes annotated directly (1):
- mthfd1l.L (methylenetetrahydrofolate dehydrogenase (NADP+ dependent) 1 like L homeolog): acts upstream of or within, IEA

Further genes annotated to more specific terms (82):
- gamt.S (guanidinoacetate N-methyltransferase S homeolog)
- fads2.S (fatty acid desaturase 2 S homeolog)
- cyp7a1.S (cytochrome P450 family 7 subfamily A member 1 S homeolog)
- cbs.L (cystathionine-beta-synthase L homeolog)
- osbpl6.L (oxysterol binding protein like 6 L homeolog)
- hacd1.S (3-hydroxyacyl-CoA dehydratase 1 S homeolog)
- elovl2.L (ELOVL fatty acid elongase 2 L homeolog)
- aasdhppt.S (aminoadipate-semialdehyde dehydrogenase-phosphopantetheinyl transferase S homeolog)
- oat.L (ornithine aminotransferase L homeolog)
- fads1.S (fatty acid desaturase 1 S homeolog)
- phgdh.L (phosphoglycerate dehydrogenase L homeolog)
- mlycd.S (malonyl-CoA decarboxylase S homeolog)
- ptgs2.S (prostaglandin-endoperoxide synthase 2S homeolog)
- gamt.L (guanidinoacetate N-methyltransferase L homeolog)
- mcat.S (malonyl-CoA-acyl carrier protein transacylase S homeolog)
- osbpl3.L (oxysterol binding protein like 3 L homeolog)
- psat1.L (phosphoserine aminotransferase 1 L homeolog)
- uros.S (uroporphyrinogen III synthase S homeolog)
- ugdh.S (UDP-glucose 6-dehydrogenase S homeolog)
- ptgs1.S (prostaglandin-endoperoxide synthase 1 S homeolog)
- rbp1.L (retinol binding protein 1 L homeolog)
- pycr1.L (pyrroline-5-carboxylate reductase family, member 1 L homeolog)
- ass1.L (argininosuccinate synthase 1 L homeolog)
- elovl5.L (ELOVL fatty acid elongase 5 L homeolog)
- fasn.L (fatty acid synthase L homeolog)
- mcat.L (malonyl-CoA-acyl carrier protein transacylase L homeolog)
- oat.S (ornithine aminotransferase S homeolog)
- pycr3.L (pyrroline-5-carboxylate reductase 3 L homeolog)
- hacd3.L (3-hydroxyacyl-CoA dehydratase 3 L homeolog)
- oxsm.S (3-oxoacyl-ACP synthase, mitochondrial S homeolog)
- elovl2.S (ELOVL fatty acid elongase 2 S homeolog)
- psph.S (phosphoserine phosphatase S homeolog)
- osbpl6.S (oxysterol binding protein like 6 S homeolog)
- rgn.L (regucalcin L homeolog)
- psph.L (phosphoserine phosphatase L homeolog)
- gatm.L (glycine amidinotransferase (L-arginine:glycine amidinotransferase) L homeolog)
- psat1.S (phosphoserine aminotransferase 1 S homeolog)
- hacd3.S (3-hydroxyacyl-CoA dehydratase 3 S homeolog)
- prxl2b.L (peroxiredoxin like 2B L homeolog)
- acsf3.S (acyl-CoA synthetase family member 3 S homeolog)
- cbs.S (cystathionine-beta-synthase S homeolog)
- ugdhl.L (UDP-glucose dehydrogenase like L homeolog)
- haao.L (3-hydroxyanthranilate 3,4-dioxygenase L homeolog)
- nags.L (N-acetylglutamate synthase L homeolog)
- aldh1a2.L (aldehyde dehydrogenase 1 family member A2 L homeolog)
- mthfd1.L (methylenetetrahydrofolate dehydrogenase (NADP+ dependent) 1, methenyltetrahydrofolate cyclohydrolase, formyltetrahydrofolate synthetase L homeolog)
- gatm.S (glycine amidinotransferase (L-arginine:glycine amidinotransferase) S homeolog)
- rbp1.S (retinol binding protein 1 S homeolog)
- aldh18a1.L (aldehyde dehydrogenase 18 family member A1 L homeolog)
- asns.L (asparagine synthetase (glutamine-hydrolyzing) L homeolog)
- hsd17b12.S (hydroxysteroid (17-beta) dehydrogenase 12 S homeolog)
- lias.S (lipoic acid synthetase S homeolog)
- ugdh.L (UDP-glucose 6-dehydrogenase L homeolog)
- osbpl3.S (oxysterol binding protein like 3 S homeolog)
- elovl7.S (ELOVL fatty acid elongase 7 S homeolog)
- aldh1a3.L (aldehyde dehydrogenase 1 family member A3 L homeolog)
- aldh1a3.S (aldehyde dehydrogenase 1 family member A3 S homeolog)
- elovl7.L (ELOVL fatty acid elongase 7 L homeolog)
- olah.L (oleoyl-ACP hydrolase L homeolog)
- hsd17b12.L (hydroxysteroid (17-beta) dehydrogenase 12 L homeolog)
- ptgs2.L (prostaglandin-endoperoxide synthase 2 L homeolog)
- ndufab1.S (NADH:ubiquinone oxidoreductase subunit AB1 S homeolog)
- hacd1.L (3-hydroxyacyl-CoA dehydratase 1 L homeolog)
- fads2.L (fatty acid desaturase 2 L homeolog)
- akr1d1.S (aldo-keto reductase family 1, member D1 S homeolog)
- elovl1.S (ELOVL fatty acid elongase 1 S homeolog)
- elovl4.S (ELOVL fatty acid elongase 4 S homeolog)
- fads1.L (fatty acid desaturase 1 L homeolog)
- cth.L (cystathionine gamma-lyase L homeolog)
- elovl5.S (ELOVL fatty acid elongase 5 S homeolog)
- ptges2.L (prostaglandin E synthase 2 L homeolog)
- carns1.L (carnosine synthase 1 L homeolog)
- phgdh.S (phosphoglycerate dehydrogenase S homeolog)
- acaca.S (acetyl-CoA carboxylase alpha S homeolog)
- sephs1.L (selenophosphate synthetase 1 L homeolog)
- gad1.S (glutamate decarboxylase 1 S homeolog)
- elovl1.L (ELOVL fatty acid elongase 1 L homeolog)
- kynu.L (kynureninase L homeolog)
- cyp7a1.L (cytochrome P450 family 7 subfamily A member 1 L homeolog)
- hacd2.S (3-hydroxyacyl-CoA dehydratase 2 S homeolog)
- uros.L (uroporphyrinogen III synthase L homeolog)
- hacd4.L (3-hydroxyacyl-CoA dehydratase 4 L homeolog)
